PMC7275405 F8
Homo sapiens, Enrichr library PFOCR Pathways 2023

Study: PMC7275405
Set type: genes read from a pathway figure of a published paper
Resource: https://pfocr.wikipathways.org/

Genes (9):
INSR, LDLR, AQP9, LHCGR, AQP8, CYP3A4, RXRA, ABCG8, UGT2B4
